Set: protein disulfide isomerase activity (GO:0003756)
Species: Caenorhabditis elegans
Database: WormEnrichr library GO Molecular Function 2018
Set type: genes annotated to a Gene Ontology molecular function

Genes (9):
- C14B9.2 (putative protein disulfide-isomerase A4)
- ero-1 (Endoplasmic oxidoreductin;Endoplasmic reticulum oxidoreductin-1)
- F35G2.1 (Sulfhydryl oxidase)
- F47B7.2 (Sulfhydryl oxidase)
- M04D5.1 (Thioredoxin domain-containing protein)
- pdi-1 (Protein disulfide-isomerase 1)
- pdi-2 (Protein disulfide-isomerase 2)
- pdi-3 (Protein disulfide-isomerase)
- T10H10.2 (Sulfhydryl oxidase)
